Gene list: TNIP3
Species: Homo sapiens
Database: Harmonizome dataset Pathway Commons Protein-Protein Interactions
Description: TNFAIP3 interacting protein 3.  (NCBI Entrez Gene Database, 79931)
Link: http://www.ncbi.nlm.nih.gov/gene/79931
Set type: interacting protein
Association: protein-protein associations from low-throughput or high-throughput protein-protein interaction data
Measurement: association by data aggregation

Genes (17):
- GLDC (glycine decarboxylase)
- TNFAIP3 (TNF alpha induced protein 3)
- NDUFS1 (NADH:ubiquinone oxidoreductase core subunit S1)
- YWHAB (tyrosine 3-monooxygenase/tryptophan 5-monooxygenase activation protein beta)
- PPP2R1B (protein phosphatase 2 scaffold subunit Abeta)
- MCM6 (minichromosome maintenance complex component 6)
- KIF11 (kinesin family member 11)
- FBXO3 (F-box protein 3)
- NFKB1 (nuclear factor kappa B subunit 1)
- UBC (ubiquitin C)
- PPP6R3 (protein phosphatase 6 regulatory subunit 3)
- YWHAH (tyrosine 3-monooxygenase/tryptophan 5-monooxygenase activation protein eta)
- TBK1 (TANK binding kinase 1)
- CNKSR2 (connector enhancer of kinase suppressor of Ras 2)
- LRRC47 (leucine rich repeat containing 47)
- RNH1 (ribonuclease/angiogenin inhibitor 1)
- ALDH9A1 (aldehyde dehydrogenase 9 family member A1)
